rough endoplasmic reticulum membrane
Xenopus tropicalis, Gene Ontology annotations

The lipid bilayer surrounding the rough endoplasmic reticulum.

Identifier: GO:0030867
Synonyms: RER membrane; rough ER membrane
Parent terms: is a endoplasmic reticulum membrane; is a bounding membrane of organelle; part of rough endoplasmic reticulum
Child terms with annotated genes: signal recognition particle receptor complex (1); endoplasmic reticulum Sec complex (1); translocon complex (3)
Aspect: cellular component
Evidence codes: IEA electronic annotation

Genes annotated directly: located in, IEA (6):
ccdc47 maco1 pi4kb plod1 suco tmem97

Further genes annotated to more specific terms (5):
arl6ip1, sec61a1, sec61b, sec63, srpra
